Organism: Mus musculus
Source: miEAA, NPInter precursor

microRNAs (2):
- mmu-mir-208b
- mmu-mir-214

microRNA set: NONMMUG018938
